Organism: Macaca mulatta
Source: Gene Ontology annotations
Aspect: biological process
Evidence codes: IEA electronic annotation

Genes annotated directly (2):
- CSRP3 (cysteine and glycine rich protein 3): involved in, IEA
- CAV3 (caveolin 3): involved in, IEA

GO term: detection of muscle stretch
The series of events by which a muscle stretch stimulus is received by a cell and converted into a molecular signal.
Identifier: GO:0035995
Parent terms: is a response to muscle stretch; is a detection of mechanical stimulus
